sphingolipid mediated signaling pathway
Homo sapiens, Harmonizome dataset GO Biological Process Annotations 2015

A series of molecular signals mediated by a sphingolipid. (Gene Ontology, GO_0090520)

Link: http://amigo.geneontology.org/amigo/term/GO:0090520
Set type: biological process

Genes (9):
GPR6, S1PR1, S1PR2, S1PR3, S1PR4, S1PR5, SPNS1, SPNS2, SPNS3
